response to interleukin-18
Canis lupus familiaris, Gene Ontology annotations

Any process that results in a change in state or activity of a cell or an organism (in terms of movement, secretion, enzyme production, gene expression, etc.) as a result of an interleukin-18 stimulus.

Identifier: GO:0070673
Synonyms: response to IL-18
Parent terms: is a response to cytokine
Child terms with annotated genes: cellular response to interleukin-18 (3)
Aspect: biological process
Evidence codes: IEA electronic annotation

Genes annotated directly (1):
- NFKBIZ (NFKB inhibitor zeta): involved in, IEA

Further genes annotated to more specific terms (3):
IL18, IL18RAP, IL18R1
